GO term: positive regulation of T-helper 2 cell cytokine production
Species: Homo sapiens
Database: Gene Ontology annotations
Description: Any process that activates or increases the frequency, rate or extent of T-helper 2 cell cytokine production.
Identifier: GO:2000553
Synonyms: positive regulation of Th2 cell cytokine production
Parent terms: is a positive regulation of T cell cytokine production; is a positive regulation of type 2 immune response; is a regulation of T-helper 2 cell cytokine production
Regulates: positively regulates T-helper 2 cell cytokine production
Aspect: biological process
Evidence codes: IDA direct assay; IEA electronic annotation; IMP mutant phenotype; ISS sequence or structural similarity

Genes annotated directly (8):
- IL4 (interleukin 4): involved in, IDA PMID:20554961
- PRKCZ (protein kinase C zeta): involved in, ISS; IEA
- XCL1 (X-C motif chemokine ligand 1): involved in, ISS
- RSAD2 (radical S-adenosyl methionine domain containing 2): involved in, ISS; IEA
- CD81 (CD81 molecule): involved in, IDA PMID:8766544; IEA
- DENND1B (DENN domain containing 1B): involved in, IMP PMID:26774822; IEA
- IL6 (interleukin 6): involved in, ISS (has input IL10)
- NLRP3 (NLR family pyrin domain containing 3): involved in, ISS
